# Heart-L1-Neuronal

Organism: Homo sapiens
Source: Enrichr library Azimuth 2023
Set type: marker genes of a cell type
Resource: https://azimuth.hubmapconsortium.org/

Genes (9):
- SORCS1 (sortilin related VPS10 domain containing receptor 1)
- NCAM2 (neural cell adhesion molecule 2)
- GPM6B (glycoprotein M6B)
- NRXN3 (neurexin 3)
- CADM2 (cell adhesion molecule 2)
- KIRREL3 (kirre like nephrin family adhesion molecule 3)
- XKR4 (XK related 4)
- CDH19 (cadherin 19)
- CHL1 (cell adhesion molecule L1 like)
